# anomaly of the limb diaphyses

Organism: Homo sapiens
Source: Harmonizome dataset GWASdb SNP-Phenotype Associations
Set type: phenotype
Association: gene-phenotype associations by manual GWAS curation
Measurement: genetic association by data aggregation from genome-wide association and other genetic association studies

A structural abnormality of a diaphysis of the arm or leg. (Human Phenotype Ontology, HP_0006504)

Genes (365):
HLA-DRA IL23R STAT4 TSBP1 LPP ATG16L1 NOTCH4 TNXB BLTP1 OTUD3 ATXN2 ITGAM HLA-DPA1 ERBB3 BAG6 TAP2 MCCD1 CARINH HLA-F-AS1 EHMT2 CLEC16A HLA-DMB C2 NAA25 CD58
NKX2-3 ETS1 CTSH HLA-DQA2 HLA-DQB2 HLA-DRB4 IL13 EVI5 TAGAP ZGPAT CFB TRAF1 TNFRSF1A TNFSF14 AHI1 TNPO3 LACC1 BTNL2 PUS10 TNIP1 HLA-DQA1 TNFAIP3 GSDMB CEP43 MST1
MMEL1 BACH2 GLIS3 ANKRD55 CD86 SIRPG IL2RA HLA-DMA CCR6 CD69 IFIH1 PRKD2 CYP24A1 METTL1 CDSN PSORS1C1 POU5F1 CTLA4 CBLB STAT3 SP140 PTPN2 TNFSF15 TCF19 SLC30A7
KIF1B BANK1 RNF5 BRD2 NCOA5 SPRED2 PPT2 CDKAL1 ZMIZ1 STAT2 LOC100506459 ITLN1 JAZF1 INAVA ATXN2L AGAP2 HORMAD2 SBNO2 DHX16 ICOSLG AGER TIMMDC1 MALT1 CD247 CD6
IGF2 PHRF1 DKKL1 MAPK1 ZNF767P SKAP2 ICOS RNASEL HLA-DPB1 PXK PLEK PVT1 ARHGAP31 CD40 CLECL1 CD226 SPATA2 MPV17L2 MERTK C6orf15 ADAD1 SLC15A2 UBASH3A BATF CIMAP1B
IL7R CTNNA3 MLANA ZFP90 LOC100506047 SLC44A4 IL17REL MACIR FAM107A HLA-F RPS6KB1 KCNMA1 ZBTB46 MANBA SOX5 PRRC2A HSPA1L WHR1 MGAT5 EPS15L1 SKIC2 HCG22 HACE1 PRKRA SPEF2
LOC100294145 NELFE SAE1 AK5 SUMF1 MSH5 MPHOSPH9 MYNN SNHG28 TMEM39A CLSTN2 SYK GRB10 ARHGEF10 GPC5 PVR ZNF433 KIF21B VAV2 TRIM31 KANK1 MUCL3 LINC01551 ASAP1 PDZRN4
CSMD1 LEKR1 NDFIP1 DNAJB11 RAPGEF5 RPL5 RREB1 RELN FCRL3 NRXN1 MOG C1GALT1 ALPK2 TRIM2 EGFL6 CHST12 PLCL2 NLRP11 CARMIL1 SLC24A3 TIAM1 TOGARAM2 TLL1 PCSK5 YWHAG
MET AXDND1 OPCML TG KPNB1 IL12A LOC100506023 NCKAP5 GPR75-ASB3 SAMD12 VTI1A POPDC3 POU2F3 FHIT DDX39B IMMP2L HSDL1 ETV6 CDH18 PCDH7 DYSF DIPK1A ELMO1 ERBB4 PHACTR2
HS6ST3 TRIM10 HDAC9 SDCBP2 NXN TBC1D4 CLDN14 RNF213 PARD3B TNKS SMAD3 EFNA5 APBB1IP MCTP2 CNDP2 GRM7 DGKQ DPPA2 PKIA HEMK1 RBMS3 CCHCR1 MAML3 GATC CYFIP1
NKAIN2 ALDH1A2 EVA1A HSD17B2 CD300A ZNF423 NSD1 CASK COL27A1 SLIT3 NPHS2 DENND1A ERG TGFBR3 LRRC4C PSORS1C2 ANKRD26P3 GRIK1 NRG1 GALNT17 CTNND2 STX8 E2F5 MAGEB10 TNP2
RBFOX1 TRAPPC9 ST6GALNAC3 LOC388210 CACNA2D1 CPVL MUC22 PTCHD1-AS CPE KSR2 ARHGEF12 CADM2 MUC21 SYN3 ZBTB20 CRACD CPNE4 AACS RIN2 BABAM2 ARHGEF3 TRIM26 ASB3 APOM DNAAF4
A2ML1 PLXNA2 CNTN6 ROBO2 OSBP2 NCF4 IL6 EPHA6 SFSWAP LOC158435 RPS6KA1 ARHGAP17 PPP3CA ZFP69 IL7 RAB3B HNRNPLL RRP1B ALK ARMC9 GFI1 AGBL1 KDM4C TSPAN16 IRAK2
GRIK4 GIMAP1-GIMAP5 DSCAML1 NOL10 TENM4 CENPM AGPAT1 CHODL RSPO2 NPAS3 C1QB SUSD3 DOCK2 SORBS2 CADPS2 FBXO32 USP8 HPGDS DNM3 LRRK1 UNC5B PTGER3 CTNNA2 ICAM3 PDZD2
CDH11 TTYH2 IL12RB2 HAPLN1 COL25A1 PAK5 TAFA1 MXD1 HDGFL3 DIAPH1 CYB5B LOC440600 KLRB1 DSCAM STK39

Link: http://jjwanglab.org/gwasdb/gwasdb2/gwasdb2/go_trait/HP:0006504
